Spontaneous hematomas
Homo sapiens, Human Phenotype Ontology gene annotations

Spontaneous development of hematomas (hematoma) or bruises without significant trauma.

Identifier: HP:0007420
Parent terms: is a Subcutaneous hemorrhage

Genes with this phenotype in their diseases (19):
- ATP7A (ATPase copper transporting alpha): Menkes disease (ORPHA:565, occasional)
- CD109 (CD109 molecule): Fetal and neonatal alloimmune thrombocytopenia (ORPHA:853, frequent)
- COG8 (component of oligomeric golgi complex 8): COG8-congenital disorder of glycosylation (OMIM:611182, 1/3); COG8-CDG (ORPHA:95428, occasional)
- F10 (coagulation factor X): Congenital factor X deficiency (ORPHA:328, occasional)
- F13A1 (coagulation factor XIII A chain): Congenital factor XIII deficiency (ORPHA:331, frequent); factor XIII, A subunit, deficiency of (OMIM:613225, 1/2)
- F13B (coagulation factor XIII B chain): Congenital factor XIII deficiency (ORPHA:331, frequent)
- F5 (coagulation factor V): Congenital factor V deficiency (ORPHA:326, occasional)
- F8 (coagulation factor VIII): Bleeding disorder in hemophilia A carriers (ORPHA:177926, very rare); Moderate hemophilia A (ORPHA:169805, very rare)
- FYB1 (FYN binding protein 1): thrombocytopenia 3 (OMIM:273900, 1/5)
- GP1BA (glycoprotein Ib platelet subunit alpha): Bernard-Soulier syndrome (ORPHA:274, frequent); Fetal and neonatal alloimmune thrombocytopenia (ORPHA:853, frequent)
- GP1BB (glycoprotein Ib platelet subunit beta): Bernard-Soulier syndrome (ORPHA:274, frequent); Fetal and neonatal alloimmune thrombocytopenia (ORPHA:853, frequent)
- GP9 (glycoprotein IX platelet): Bernard-Soulier syndrome (ORPHA:274, frequent)
- ITGA2 (integrin subunit alpha 2): Fetal and neonatal alloimmune thrombocytopenia (ORPHA:853, frequent)
- ITGA2B (integrin subunit alpha 2b): Glanzmann thrombasthenia (ORPHA:849, occasional); Fetal and neonatal alloimmune thrombocytopenia (ORPHA:853, frequent)
- ITGB3 (integrin subunit beta 3): Glanzmann thrombasthenia (ORPHA:849, occasional); Fetal and neonatal alloimmune thrombocytopenia (ORPHA:853, frequent)
- PRKACG (protein kinase cAMP-activated catalytic subunit gamma): platelet-type bleeding disorder 19 (OMIM:616176, 1/2)
- SERPINE1 (serpin family E member 1): Congenital plasminogen activator inhibitor type 1 deficiency (ORPHA:465)
- TNXB (tenascin XB): Classical-like Ehlers-Danlos syndrome type 1 (ORPHA:230839, very frequent)
- WAS (WASP actin nucleation promoting factor): Wiskott-Aldrich syndrome (ORPHA:906, very frequent)
